Gene set: Cholestasis, Intrahepatic
Species: Homo sapiens
Database: Harmonizome dataset CTD Gene-Disease Associations
Link: http://ctdbase.org/detail.go?type=disease&acc=MESH:D002780
Set type: disease
Association: gene-disease associations by manual literature curation
Measurement: association by literature curation

Genes (1032):
EGR1, MAFG, ATP8B1, TJP2, MAF, ABCB11, CYP3A4, TNF, GSTP1, IL6, CASP3, CAT, CYP2C9, IL1B, SERPINE1, CCL2, ABCB1, VEGFA, ABCC2, NOS2, CCND1, NR1I2, BCL2, ABCC3, TP53,
JUN, CYP1A2, UGT1A1, TGFB1, IGF1, HMOX1, CYP2B6, MYC, AKT1, BAX, FOS, INHBE, CYP2C8, MAPK3, MPO, ABCC1, LDLR, PTGS2, MAPK1, IFNG, SLC22A2, BCL2L1, CDKN1A, PPARG, HMGCR,
DEPP1, CDKN1B, EDN1, CYP1A1, AGT, GSTT1, MMP2, SOD2, PCNA, SLCO1B1, PRL, CXCL8, NR3C1, SLC22A1, RELA, COL1A1, FMO1, PPARA, TAGLN, NUPR1, NR0B2, NR1I3, VCAM1, ALB, ABCC4,
ANGPTL4, RB1, NOS3, EGFR, CYP3A5, LEP, CXCL2, SLC22A7, CRP, MKI67, CYP2E1, PKLR, GADD45A, APOA1, DDIT3, CYP27A1, KCNH2, FABP1, FASN, LSS, NR1H3, APP, IGFBP3, CTNNB1, CXCL10,
NFE2L2, BIRC5, HMGCS2, ABCB4, CYP2D6, SLC3A2, MMP9, ATF3, INS, CCL5, DUSP1, SLC22A5, ICAM1, F2, CDK4, REN, NPPB, GCLC, ECI1, ASNS, POR, FAS, KRT8, SPP1, CCND3,
ABCA1, OTC, ECI2, SLCO1B3, NFKB1, SLC23A2, GSTA2, HSPA8, CD36, E2F1, H2AX, SOD1, HMGCS1, APOE, IGFALS, PDK4, GPT, TFRC, CEBPB, WIPI1, GSTM1, ARG1, CYP7A1, TEK, THBS1,
GSK3B, KRT18, CXCL1, LPL, VLDLR, DHCR24, ANXA5, SCD, HNF4A, PARP1, CASP8, DECR1, MGP, NQO1, INSIG1, SLC10A1, NFKBIA, GSS, CDK2, CDKN2A, CYP4A11, CCN2, RHOB, PCK1, SLC2A3,
CYP2C19, IGFBP1, GSTM3, CLU, FDFT1, KIF2C, ABCC6, WEE1, FNDC4, ISYNA1, CPT1A, CAV1, SCARB1, PHYH, MCL1, CYP8B1, PPARGC1A, ADIPOQ, PLG, CYP1B1, ABCG2, HSPA1A, S100A8, STMN1, GSTA1,
NMRAL1, RNF152, RHOA, HSD17B4, ADH4, ACTA2, APOB, RXRA, INSIG2, GADD45B, ABCG5, GAMT, ANXA3, CYP26A1, NAP1L1, RRM2, CYP39A1, IGFBP2, RELN, GSTM2, S100A6, GCLM, IL10, PSMA6, MYBL2,
ACOX1, BHLHE40, ACACB, RNASE4, SLCO2B1, DGAT1, VDR, DMAC2L, BAAT, NAMPT, CASP9, GAPDH, AHR, UGT2B17, FDPS, PLAT, VGF, BBOX1, KLF15, DNAJC3, GOT1, F3, CDKN1C, PPP3CA, ACTA1,
TRIB3, PCTP, FGF2, MXRA7, LEPR, CHEK1, PRC1, ID2, SREBF1, CMBL, NAT2, CD44, HPN, IGF1R, AP2M1, BET1L, GPAM, FABP4, IL1A, PIK3R3, CDK5, GINS1, ANXA4, RARB, SPARC,
NGFR, FADS1, CES2, RAMP2, RETSAT, RXRG, TIMP1, MYADM, C1S, HSPB1, PDGFB, ENPP1, ATP2A2, SNTG2, CDC25A, SERPINC1, FOSL2, TNFSF11, NR1D1, ACO1, GSTT2, TNFRSF11B, CEBPA, GPX2, PA2G4,
PCCB, MT2A, CYBA, HSPD1, CAMK2A, CDC42, RAC1, SRPRB, ACACA, DPP4, DHX16, ADCK5, SRM, DRD2, SDHC, GH1, ACSL1, GRIA2, MGLL, CFLAR, FABP2, CYP7B1, GNAT1, SLC23A1, FN1,
FSHB, CDT1, ANXA1, THRSP, KDELR2, SLC2A1, ASAH1, ACADL, ENC1, FADS2, EHHADH, CPN1, GDPD3, MFSD11, B3GALNT2, HEXA, RND1, KRT17, ME1, AKR7A3, KLF4, ELOVL6, SLC25A13, PCP4L1, ORM1,
APOA4, S1PR1, NDRG1, BAD, CDC6, AK4, CRAT, CREB1, YBX3, KRT23, AACS, CRYAB, ACOT2, IFRD1, NOX4, CITED2, SORBS2, AP1S1, HNRNPAB, MAG, PHLDA2, HPGD, STAT3, SLC12A3, EGLN3,
HGF, FGF21, CBR1, SGK2, VNN1, ACAT1, CUBN, INHBA, PSMD4, PFKFB1, ETFDH, ALDH1A1, TBX3, CD14, FKBP5, TMED7, TRIP6, GULOP, SLC27A2, ACE, UCP2, BMP2, MEOX2, NR1H4, ACOT1,
B9D1, DHFR, SQLE, CLIC1, COL18A1, DBI, PON2, TNFSF10, CASP7, CDH1, LOX, CXCL12, ASL, SLC10A2, S100A9, PLS1, RCOR1, SOCS6, HDC, PROC, RPA2, NET1, ST3GAL1, PTGDS, CPT2,
PSEN1, EFNA1, PPARD, DIPK1C, LIPC, CCNE1, TTC23, SLC15A1, L3MBTL3, ACAA1, PTMS, POU2F1, S100A10, CEBPD, BID, CALR, ACSL6, HAO2, RAD50, HSPH1, EGF, INHBC, PHF1, ULK2, NFX1,
UCP1, NR4A1, LIPG, CCNA2, GLUL, UGDH, CASP6, IL4, RAD51, CA2, HSPA5, PC, ACAA2, KDR, LHFPL2, CCNB1, TXNRD1, ANXA2, PTK2, ADM, PXN, SRSF7, LRP2, NELFE, EIF4A2,
NPHP4, CKS2, SAT1, AXIN2, PDLIM7, GSR, HP, MAPK14, PPP1R15B, GSTA3, TMEM98, TPD52L1, PEX11A, CROT, CSRP3, ECH1, MCM4, PMP22, MAP2K2, SLC22A3, EPC1, REEP3, HYAL1, JAK1, SLC5A5,
NR3C2, RSPRY1, ACBD7, FST, ATP1B1, ITGAM, TXNIP, SRXN1, CCNB2, MYH7, KRT19, SLC27A3, UQCR11, APOC1, USP2, TPI1, JUNB, CFTR, AFP, HIF1A, KIF20A, PPP1R15A, COL3A1, SLCO1A2, RGS8,
IL18, NPC1L1, ST8SIA2, SURF4, COQ3, SLC16A2, GDF15, GPX1, CDKN3, UNG, SERPINA1, PCSK9, FAT1, LMCD1, TMEM97, TFF3, LRRC8E, SOCS7, ABCB5, KCNK15, MRO, TGFB2, KLF9, UGT1A3, GCK,
TFDP1, TNFRSF19, EIF4EBP1, CREB5, GJA1, ALPL, DHRS4, STC1, PTPRF, NUCB2, SMAD2, GTF2H5, BCL6B, AREG, TIMM23, PALM2AKAP2, AR, FASLG, FMO5, NCOA1, SNCA, GSN, SLC1A2, HRAS, ACADVL,
CXCR4, CYP19A1, GRB7, ENO1, XBP1, CCND2, MVP, HTRA1, NHERF1, APOA2, ABHD14B, LCN2, ZBED3, NRP1, FGA, MCM2, MSMO1, MXD1, RFC3, TFPI, SEC31A, LPP, TIMM17A, RHOBTB3, ERP29,
THRA, AURKA, ACADM, EIF2S1, UGT1A6, HSP90AB1, A2M, ECHS1, SREBF2, TF, UGGT1, HGD, SELENOM, SS18L2, FASTKD5, PRELID3B, PGAM1, MMP10, NFIB, IDI1, MBP, DNAJB1, TSC22D1, CYB5A, HMGB1,
MMP14, BGLAP, CRABP1, SARS1, NDUFA5, ADIPOR2, DBP, TK1, FLT1, PYGL, CYP3A7, TMBIM6, GNAS, PDIA3, SNAPC5, LYPD6, TSTD1, MYCBP2, GPLD1, SQSTM1, RAB4A, CRYM, PLD1, EEF2KMT, CTSL,
OAT, HSPA4L, DUT, LHB, WNT5A, EXO1, MYH6, COL1A2, HSP90AA1, VCL, CADPS2, ARHGEF3, RAB30, SULT2A1, SLC26A5, AP3S2, GPR107, CYP17A1, CALB2, SLC51B, PRDX2, PHIP, NES, MCM7, PTGS1,
KLF6, PROS1, STAT5A, ASPM, LCAT, PDGFA, G6PC1, UBA52, ACBD3, CCNH, OAF, CCL3, ACHE, PIR, SYT13, CDC42SE2, SPPL2A, GPAA1, ADTRP, HYI, ACP6, GPC2, MAN2B2, AMDHD2, ATG4B,
AFMID, GPR39, CTSK, MAD2L1, GATA4, F5, MVD, CCNI2, SLX1A, ZFAND6, SARAF, PDGFRB, HBEGF, RGS4, F10, CCNF, MT1A, TSKU, GFRA2, GRINA, TCF3, HES6, GLS2, HSPA9, CUEDC2,
LITAF, ADPGK, TMEM53, EPHX1, MICAL1, GDF11, RORC, SLC13A2, GAB1, MMUT, RPN2, TUBB3, TNFAIP3, PDIA4, IL12B, HSD17B11, RBBP8, RANBP1, FANCB, ZNF217, AGPAT5, EPC2, MAOB, LMNB1, PRKCB,
GARS1, SFXN1, PCK2, HIVEP1, SOAT1, HNRNPDL, SELENBP1, STC2, ADAMTS1, SOX9, RARA, BBC3, LRFN5, TLDC2, IGSF10, NEDD1, VPS41, TCAP, ID3, TUBA1A, HSD17B2, CD55, HAL, ALDOC, PRKAR2B,
PCSK6, BDNF, CRIP1, TPM2, CDK7, NFIC, NR4A3, DUSP6, DNAJA3, RAB28, GTPBP1, ATP8B2, TRAFD1, NRAP, STYX, AVPR1B, NPY1R, SLC5A3, TGM2, CLCN3, EIF1, CCNG1, CDCA7, TIMELESS, PSMC3,
TGFBI, PRDX1, SLC7A11, MMP1, SOCS2, TXN, HPRT1, ACTN1, SHMT2, DNAJA2, CAD, CCT3, ENPEP, BCAR3, SLC22A12, SESN2, BLOC1S6, COPS4, KLF1, CHDH, TTI1, CPLANE2, SLC60A2, PDILT, CCN1,
GRB14, ARL6IP5, RRAS2, LSP1, SRGN, GJB1, IDH1, KLF10, MCM3, HADH, SULT1A1, PON1, PTEN, HTR2C, PGRMC1, PDPK1, SHMT1, ASPA, ANGPTL3, GALNS, STEAP2, SUMF1, TTL, SLC6A18, BICD2,
PHKA2, MSH2, SH3BP2, CDC42EP5, CDKN2C, FOXQ1, DCXR, DNAJB4, LOXL1, TP53INP1, GAP43, BRCA2, F8, CYP51A1, SLC7A5, STAT1, ATP5F1B, FABP3, MCM5, NPPA, XDH, TPO, SPDL1, PLS3, ANG,
SPON2, ATP6V1A, GINS3, MLYCD, DEXI, SLC66A2, IDH3G, COPG1, DCUN1D4, DENND2B, SLC6A20, TLK2, PLIN5, HEYL, DNAJA1, CLUL1, HERC5, FUNDC2, CACFD1, GTSF1, CHST13, PSMB2, TXNL1, MAOA, SLC34A2,
CAMK4, SOCS3, PHB1, GAB2, LONP1, ROBO4, ANGPT2, LYSMD2, CFI, PSMC2, NSDHL, GINS2, SMC2, ACLY, PPL, TNFAIP2, RPS19, FKBP11, AK2, XIAP, BACH1, SBSPON, FANCL, CUX2, NAA38,
POLD3, ABCB9, MTFR1, CES1, TTR, PLK4, GSTA5, CYP24A1, EPAS1, ODC1, PROSER3, DNAJC30, ACAT2, ORM2, FGB, TOB1, SHCBP1, AKR1D1, ACSL5, KCNA1, RAB6A, EIF1AX, PXMP4, LPGAT1, ACIN1,
PJA2, RYBP, PI4K2B, HMGB2, GCG, CTSB, SERPINA3, PSMB3, ST6GAL1, EEF1G, DCLK1, PRKAA2, SPAG5, BTG2, G0S2, TSC22D3, ATF4, ALDOA, CD2AP, ROCK1, CALB1, DNAJC5, PRKCSH, ATOSA, EIF4E2,
BMP2K, SLC30A2, RAD17, HSPB3, CDR2, IGF2BP3, DEPTOR, PDGFRA, APCS, HNF1A, SERPING1, PSMB1, PSMA2, C3, CYP2A7, LPIN3, TTLL10, NR2E1, ZFAND5, CEP20, RTCB, ABCC12, PMAIP1, NPDC1, KCND3,
AGTPBP1, AGTRAP, MYCBP, OPLAH, TIFA, CYP26B1, UBE2T, MTTP, GNAI2, CKS1B, MAPKAPK2, TMSB10, TIMP2, SLC39A8, BACE1, GNAI1, EIF2AK3, SLC40A1, MMP3, CLCN5, HAAO, SALL1, RHBDF2, CFH, PAPSS2,
PLK3, CA3, DUSP10, SLC6A6, HTATIP2, NFIA, PHLDA1
